Gene list: centronuclear myopathy
Species: Homo sapiens
Database: Harmonizome dataset DISEASES Text-mining Gene-Disease Association Evidence Scores
Description: A myopathy characterized by abnormally located nuclei in skeletal muscle cells. The nuclei are located in the center of the cell, instead of their normal location at the periphery. (Human Disease Ontology, DOID_14717)
Set type: disease
Association: gene-disease associations from automated text-mining of biomedical literature
Measurement: association by text-mining

Genes (76):
- MTM1 (myotubularin 1)
- DNM2 (dynamin 2)
- BIN1 (bridging integrator 1)
- MTMR1 (myotubularin related protein 1)
- MTMR2 (myotubularin related protein 2)
- MTMR14 (myotubularin related protein 14)
- SBF1 (SET binding factor 1)
- AMPH (amphiphysin)
- HACD1 (3-hydroxyacyl-CoA dehydratase 1)
- MTMR3 (myotubularin related protein 3)
- SBF2 (SET binding factor 2)
- MTMR6 (myotubularin related protein 6)
- PLEK (pleckstrin)
- PTPMT1 (protein tyrosine phosphatase mitochondrial 1)
- RYR1 (ryanodine receptor 1)
- MTMR12 (myotubularin related protein 12)
- PIK3C3 (phosphatidylinositol 3-kinase catalytic subunit type 3)
- UBL4A (ubiquitin like 4A)
- ACVR2B (activin A receptor type 2B)
- PI3 (peptidase inhibitor 3)
- FIG4 (FIG4 phosphoinositide 5-phosphatase)
- MTMR11 (myotubularin related protein 11)
- PIK3R4 (phosphoinositide-3-kinase regulatory subunit 4)
- MAP7 (microtubule associated protein 7)
- WIPI1 (WD repeat domain, phosphoinositide interacting 1)
- SELENON (selenoprotein N)
- PIK3C2B (phosphatidylinositol-4-phosphate 3-kinase catalytic subunit type 2 beta)
- MAMLD1 (mastermind like domain containing 1)
- GABRA3 (gamma-aminobutyric acid type A receptor subunit alpha3)
- TTN (titin)
- PTPN3 (protein tyrosine phosphatase non-receptor type 3)
- SPEG (striated muscle enriched protein kinase)
- ACTR2 (actin related protein 2)
- ATP2B3 (ATPase plasma membrane Ca2+ transporting 3)
- QDPR (quinoid dihydropteridine reductase)
- ST14 (ST14 transmembrane serine protease matriptase)
- EPS8 (EGFR pathway substrate 8, signaling adaptor)
- LAMA2 (laminin subunit alpha 2)
- LAMA5 (laminin subunit alpha 5)
- EEF2K (eukaryotic elongation factor 2 kinase)
- ANKRD1 (ankyrin repeat domain 1)
- FAM167A (family with sequence similarity 167 member A)
- TPM3 (tropomyosin 3)
- MBNL1 (muscleblind like splicing regulator 1)
- CCNT1 (cyclin T1)
- MYOG (myogenin)
- INPP5A (inositol polyphosphate-5-phosphatase A)
- SPTB (spectrin beta, erythrocytic)
- PTS (6-pyruvoyltetrahydropterin synthase)
- PTPN12 (protein tyrosine phosphatase non-receptor type 12)
- PTPRD (protein tyrosine phosphatase receptor type D)
- ACTA1 (actin alpha 1, skeletal muscle)
- SRPK3 (SRSF protein kinase 3)
- DNM1 (dynamin 1)
- ULK1 (unc-51 like autophagy activating kinase 1)
- DMD (dystrophin)
- MYOT (myotilin)
- TNNT1 (troponin T1, slow skeletal type)
- SLC25A17 (solute carrier family 25 member 17)
- TPM2 (tropomyosin 2)
- CCNE2 (cyclin E2)
- EEA1 (early endosome antigen 1)
- PTPN11 (protein tyrosine phosphatase non-receptor type 11)
- GAA (alpha glucosidase)
- KIF5B (kinesin family member 5B)
- YAP1 (Yes1 associated transcriptional regulator)
- DNAH8 (dynein axonemal heavy chain 8)
- CDK9 (cyclin dependent kinase 9)
- NEB (nebulin)
- MYF5 (myogenic factor 5)
- KCNN4 (potassium calcium-activated channel subfamily N member 4)
- CLCN1 (chloride voltage-gated channel 1)
- PTEN (phosphatase and tensin homolog)
- CNBP (CCHC-type zinc finger nucleic acid binding protein)
- SRF (serum response factor)
- SCN4A (sodium voltage-gated channel alpha subunit 4)
